# anterior segment dysgenesis

Organism: Xenopus laevis
Source: Alliance of Genome Resources disease annotations
Evidence codes: IEA electronic annotation

An eye disease that is characterized by iris hypoplasia, an enlarged or reduced corneal diameter, corneal vascularization and opacity, posterior embryotoxon, corectopia, polycoria, an abnormal iridocorneal angle, ectopia lentis, and anterior synechiae between the iris and posterior corneal surface and is located in the anterior segment of the eye.

Associated genes (6):
- foxe3.L (forkhead box E3 L homeolog): implicated via orthology, IEA based on FOXE3 (Hsa)
- foxe3.S (forkhead box E3 S homeolog): implicated via orthology, IEA based on FOXE3 (Hsa)
- pitx3.L (paired like homeodomain 3 L homeolog): implicated via orthology, IEA based on PITX3 (Hsa)
- pitx3.S (paired like homeodomain 3 S homeolog): implicated via orthology, IEA based on PITX3 (Hsa)
- vsx1.L (visual system homeobox 1 L homeolog): implicated via orthology, IEA based on VSX1 (Hsa)
- vsx1.S (visual system homeobox 1 S homeolog): implicated via orthology, IEA based on VSX1 (Hsa)

Further genes annotated to more specific terms (13):
foxc1.L pax6.S cpamd8.L foxc1.S b3glct.S cyp1b1.S cyp1b1.L pitx2.S pxdn.S pxdn.L pax6.L b3glct.L pitx2.L

Identifier: DOID:0060648
Synonyms: anterior segment anomalies; anterior segment developmental anomaly; anterior segment mesenchymal dysgenesis; anterior segment ocular dysgenesis; ASMD; ASOD
Parent terms: is a monogenic disease; is a sclerocornea; is a syndrome; is a iris disease; is a Eye Abnormalities
Child terms with annotated genes: anterior segment dysgenesis 1 (2); anterior segment dysgenesis 2 (2); anterior segment dysgenesis 3 (2); anterior segment dysgenesis 4 (2); anterior segment dysgenesis 5 (6); anterior segment dysgenesis 6 (2); anterior segment dysgenesis 7 (2); anterior segment dysgenesis 8 (1)
